acetyl-CoA metabolic process
Pseudomonas aeruginosa PAO1, Gene Ontology annotations

The chemical reactions and pathways involving acetyl-CoA, a derivative of coenzyme A in which the sulfhydryl group is acetylated; it is a metabolite derived from several pathways (e.g. glycolysis, fatty acid oxidation, amino-acid catabolism) and is further metabolized by the tricarboxylic acid cycle. It is a key intermediate in lipid and terpenoid biosynthesis.

Identifier: GO:0006084
Synonyms: acetyl coenzyme A metabolic process; acetyl coenzyme A metabolism; acetyl-CoA metabolism
Parent terms: is a acyl-CoA metabolic process
Child terms with annotated genes: acetyl-CoA biosynthetic process (8)
Aspect: biological process
Evidence codes: IEA electronic annotation

Genes annotated directly (1):
- PA5445 (coenzyme A transferase): involved in, IEA

Further genes annotated to more specific terms (8):
PA3417, ackA, aceF, PA4150, acsB, acsA1, pta, PA2555
